Disease: Gallbladder Neoplasms
Species: Homo sapiens
Database: Comparative Toxicogenomics Database
Identifier: MESH:D005706

Therapeutic target genes (1):
- BCL2 (BCL2 apoptosis regulator): PMID 16904648

Marker or mechanism genes (10):
- CCAT1 (colon cancer associated transcript 1): PMID 26752646
- CCKAR (cholecystokinin A receptor): PMID 25025063
- EGFR (epidermal growth factor receptor): PMID 24997986
- ERBB2 (erb-b2 receptor tyrosine kinase 2): PMID 24997986
- ERBB3 (erb-b2 receptor tyrosine kinase 3): PMID 24997986
- ERBB4 (erb-b2 receptor tyrosine kinase 4): PMID 24997986
- KEAP1 (kelch like ECH associated protein 1): PMID 18692501
- KRAS (KRas proto-oncogene, GTPase): PMID 24997986
- TP53 (tumor protein p53): PMID 24185509, 24997986
- UCHL1 (ubiquitin C-terminal hydrolase L1): PMID 16965602
